Gene list: lipid phosphorylation (GO:0046834)
Species: Danio rerio
Database: FishEnrichr library GO Biological Process GeneRIF Predicted zscore
Set type: genes predicted for the term from their co-expression with genes already linked to it

Genes (51):
acvr1l, akap12b, arl13b, asb11, asic1a, atp6v1aa, atp6v1h, bace2, bdnf, bmp7a, c1qtnf4, cdt1, ctcf, cyp21a2, dand5, diras1a, diras1b, dzip1l, fam49a, fat1a, flot1a, foxh1, gnb1a, has2, hs3st1l2,
id4, insm1a, ldb1b, map1b, mef2b, msi2b, ndel1b, ndr2, nphs2, opn5, pax7b, pnrc2, pou5f3, sall4, sigirr, slc30a10, snai1a, sox17, sqstm1, stm, tbx16, tdgf1, thraa, vamp2, vipas39,
zic2a
